# N-acetyl-L-aspartate-L-glutamate ligase activity

Organism: Xenopus tropicalis
Source: Gene Ontology annotations
Aspect: molecular function
Evidence codes: IBA biological aspect of ancestor

Catalysis of the reaction: ATP + N-acetyl-L-aspartate + L-glutamate = ADP + phosphate + N-acetylaspartyl-glutamate.

Genes annotated directly (2):
- rimkla (ribosomal modification protein rimK-like family member A): enables, IBA
- rimklb (ribosomal modification protein rimK-like family member B): enables, IBA

Identifier: GO:0072590
Parent terms: is a ligase activity, forming carbon-nitrogen bonds
